# PD231212

Organism: Homo sapiens
Source: Probes & Drugs

Targets (7):
- NPSR1 (neuropeptide S receptor 1): biochemical pActivity 5.0
- KMT2A (lysine methyltransferase 2A): biochemical pActivity 4.4
- RAB9A (RAB9A, member RAS oncogene family): biochemical pActivity 5.25
- ALDH1A1 (aldehyde dehydrogenase 1 family member A1): biochemical pActivity 4.4
- MAPK1 (mitogen-activated protein kinase 1): biochemical pActivity 4.6
- FTL (ferritin light chain): biochemical pActivity 4.65
- MEN1 (menin 1): biochemical pActivity 4.4
